# PET complex

Organism: Xenopus tropicalis
Source: Gene Ontology annotations
Aspect: cellular component
Evidence codes: IBA biological aspect of ancestor; ISS sequence or structural similarity

A protein complex that is composed of at least EXD1, TDRD12 and some PIWI protein. The complex is required for MILI slicing-triggered biogenesis and loading of MIWI2 piRNAs.

Genes annotated directly (2):
- exd1 (exonuclease 3'-5' domain containing 1): part of, IBA
- piwil2 (piwi-like RNA-mediated gene silencing 2): part of, ISS

Identifier: GO:1990923
Parent terms: is a protein-containing complex
